hsa-miR-499-3p
Homo sapiens, Harmonizome dataset TargetScan Predicted Conserved microRNA Targets

Link: http://www.targetscan.org/cgi-bin/targetscan/vert_70/targetscan.cgi?mirg=hsa-miR-499-3p
Set type: microRNA
Association: target gene-microRNA associations predicted using conserved miRNA seed sequences
Measurement: association by computational motif search

Genes (373):
TMEFF1, IVNS1ABP, HEATR5A, KCNE4, IPO8, CHP1, SEPTIN7, AQP11, ADAMTS9, TRAPPC11, GLS, MSANTD3-TMEFF1, FOXN3, E2F8, CACHD1, PPM1D, RNF144A, APBA1, ETF1, SLC17A6, BRD1, EDEM3, PLS3, MSANTD2, SON,
HOXA5, CLDN22, NDFIP1, CAPRIN2, FHL1, HK2, UBE2E3, SGCD, MAP3K1, STIM2, PRKX, ARHGAP18, STXBP5L, TAOK3, LEPR, TMEM255A, HMGB3, TPM3, UBE2D3, PLPPR1, RARB, MAP4K3, POM121, RUFY3, GXYLT1,
CDCA4, EGR2, ZNF580, ZMAT4, UBFD1, VSIG1, RWDD2A, HS6ST3, POM121C, MAPK8IP3, SCRIB, HNRNPF, PPM1H, PDPK1, MACIR, MSL2, DLL1, PNISR, KITLG, OTUD4, ETNK1, HAPSTR1, DOCK3, UBE2G1, EED,
NRIP1, MBNL2, TRIB2, PRKAG2, SRSF7, ID4, SRSF1, TCF7L2, RRAGD, HOXC13, USP9X, ZNF24, KCNJ3, PHC3, MIER3, VHL, CADPS2, RELN, UBQLN2, TTC39A, KDM5B, BCL11A, CACYBP, XIAP, E2F6,
TMC7, SNAP25, ESRRG, SLC9A6, GFRA1, RANBP9, SEMA6A, ELK4, TFCP2, RAB2B, MEX3A, SPMIP4, ZCCHC10, UBL3, ZIC2, GNG2, MARK1, DAZAP2, DIRAS2, PCM1, MAML3, ZZZ3, AMMECR1, H3-3B, SOX6,
NOL4, PGAM1, NCOR1, NAALADL2, GLI3, BLCAP, GSPT2, HYCC2, SMIM21, RNF139, GSPT1, PITPNA, ACTL6B, RIT1, PPM1B, ARID1B, ITGB3, TENM3, ARMCX2, TMEM39A, AK2, CYRIB, FAM131A, RASA1, ZC3H6,
BTRC, TBX3, DDX3X, MRTFB, TMCC1, SLC7A8, WASF3, FBXL20, MARCKSL1, SLC12A9, JMJD1C, TXLNA, GABRB3, LRFN2, RAPGEF2, ARL8A, JADE2, PIP5K1A, ATP11C, PRPF40A, MBD2, SORCS1, CSMD3, TMEM9B, OAZ2,
TMEM87B, SYT6, BAZ2A, STX1B, INO80D, SPIN1, CDK2AP1, CDKL4, FMR1, ZNF423, CHD7, HTR2C, FOXJ3, SMC1A, CHD2, KCNK10, AFF3, KIF24, NOTCH1, STXBP1, ENY2, ABR, RIMS1, RCOR1, RNF13,
UQCRB, MBTD1, PPM1E, DCUN1D4, ATP6AP1, LURAP1, ILF3, MYO6, PCSK1, MAP1B, SPSB4, L3MBTL4, PHLPP2, ZFAND5, FZD9, TNKS, PDS5A, CRISPLD2, PAPOLA, SPRED2, RAN, SPATS2L, ARID1A, USP34, SELENOH,
NAV3, PPP4R3A, STIMATE, TEP1, HOOK3, ABL2, RELL1, TMEM184B, GRIK3, HECTD4, MAGI1, RNF44, FOXJ2, TMEM260, LRRC4, AKAP6, MMGT1, USP24, CTDP1, PABPC4, NSD2, PLXNA2, CYP26B1, NUS1, FOXO1,
CLOCK, TNRC6B, MON2, ELAVL2, PUM2, FKBP9, ZNRF1, RBM24, PHACTR4, NREP, CREB5, MS4A1, USP8, ZBTB38, TLL1, RCHY1, ANK1, KDM6A, CNOT6L, CPEB2, RPH3A, XPR1, TENT4B, CSTF1, PKNOX2,
NIPBL, SMG1, KRT3, FOXN2, PTP4A1, TENM4, RAP1GDS1, TSHZ2, SRSF11, PARP8, LMAN2L, USP32, TSPAN6, CUL3, POU6F1, DLD, EHF, CDK6, PANK1, RAP2B, UBE2E2, CNPPD1, ULK2, ATP13A3, CTNND2,
PHLDA1, HNRNPD, PACRG, ATP8A1, TRAPPC10, P4HB, NLK, ZBTB11, STYX, WASF2, NAA50, HELZ, NAA15, GNS, SPTSSA, BNC2, MAF, TLE4, LIN54, ARFGEF1, PRICKLE2, TOX, JCAD, CDON, LCOR,
PALM2AKAP2, FAM117B, USP14, CREB1, SYT14, TMEM178B, WSCD1, RAD23B, DENND1B, ERICH3, BCLAF1, PBX1, THRB, TRIM67, SETBP1, FLRT2, PCLO, KCNA6, PJA2, KLHL23, PHOSPHO2-KLHL23, RAB14, EPB41L1, TNPO1, CCSAP,
CSRNP3, LSAMP, PURB, CLDN1, HPSE2, RUNX1T1, ACVR2B, SRSF3, DNAL1, PAX7, RAB2A, BEND4, MID1, BPNT2, NFIA, CBX5, TSPAN18, CPEB3, SOX11, ZNHIT6, MTMR3, PTPN14, LPP
